GO term: tetrahydrofolate biosynthetic process
Species: Mus musculus
Database: Gene Ontology annotations
Description: The chemical reactions and pathways resulting in the formation of tetrahydrofolate, 5,6,7,8-tetrahydrofolic acid, a folate derivative bearing additional hydrogens on the pterin group.
Identifier: GO:0046654
Synonyms: tetrahydrofolate anabolism; tetrahydrofolate biosynthesis; tetrahydrofolate formation; tetrahydrofolate synthesis
Parent terms: is a folic acid-containing compound biosynthetic process; is a tetrahydrofolate metabolic process
Child terms with annotated genes: tetrahydrofolate interconversion (15)
Aspect: biological process
Evidence codes: IBA biological aspect of ancestor; IDA direct assay; IEA electronic annotation; IMP mutant phenotype; ISO sequence orthology

Genes annotated directly (5):
- Gch1 (GTP cyclohydrolase 1): involved in, IEA
- Slc46a1 (solute carrier family 46, member 1): involved in, IDA PMID:17962486
- Dhfr (dihydrofolate reductase): involved in, IDA PMID:360074; IDA PMID:730776; IEA; IBA; 1 more
- Folr1 (folate receptor alpha): involved in, IMP PMID:10508523
- Atic (5-aminoimidazole-4-carboxamide ribonucleotide formyltransferase/IMP cyclohydrolase): involved in, ISO; IEA

Further genes annotated to more specific terms (14):
Aldh1l1, Dmgdh, Ftcd, Mthfd1, Mthfd1l, Mthfd2, Mthfd2l, Mthfr, Mthfs, Mthfsl, Sardh, Shmt1, Shmt2, Tyms
